Organism: Homo sapiens
Source: Harmonizome dataset WikiPathways Pathways 2024
Set type: pathway
Association: protein-pathway associations from curated pathways
Measurement: association by literature curation

Genes (68):
- PIK3R2 (phosphoinositide-3-kinase regulatory subunit 2)
- PIM2 (Pim-2 proto-oncogene, serine/threonine kinase)
- RELA (RELA proto-oncogene, NF-kB subunit)
- CEBPA (CCAAT enhancer binding protein alpha)
- TCF7L2 (transcription factor 7 like 2)
- IKBKG (inhibitor of nuclear factor kappa B kinase regulatory subunit gamma)
- PIK3CB (phosphatidylinositol-4,5-bisphosphate 3-kinase catalytic subunit beta)
- SOS2 (SOS Ras/Rho guanine nucleotide exchange factor 2)
- STAT5B (signal transducer and activator of transcription 5B)
- PER2 (period circadian regulator 2)
- CCNA2 (cyclin A2)
- FCGR1A (Fc gamma receptor Ia)
- PIM1 (Pim-1 proto-oncogene, serine/threonine kinase)
- SPI1 (Spi-1 proto-oncogene)
- PIK3CD (phosphatidylinositol-4,5-bisphosphate 3-kinase catalytic subunit delta)
- NRAS (NRAS proto-oncogene, GTPase)
- GRB2 (growth factor receptor bound protein 2)
- MPO (myeloperoxidase)
- BCL2A1 (BCL2 related protein A1)
- MAP2K1 (mitogen-activated protein kinase kinase 1)
- CSF1R (colony stimulating factor 1 receptor)
- RUNX1T1 (RUNX1 partner transcriptional co-repressor 1)
- JUP (junction plakoglobin)
- EIF4EBP1 (eukaryotic translation initiation factor 4E binding protein 1)
- AKT2 (AKT serine/threonine kinase 2)
- MAPK3 (mitogen-activated protein kinase 3)
- BAD (BCL2 associated agonist of cell death)
- IKBKB (inhibitor of nuclear factor kappa B kinase subunit beta)
- PML (PML nuclear body scaffold)
- MAP2K2 (mitogen-activated protein kinase kinase 2)
- CHUK (component of inhibitor of nuclear factor kappa B kinase complex)
- STAT3 (signal transducer and activator of transcription 3)
- RPS6KB2 (ribosomal protein S6 kinase B2)
- TCF7 (transcription factor 7)
- LEF1 (lymphoid enhancer binding factor 1)
- SOS1 (SOS Ras/Rac guanine nucleotide exchange factor 1)
- PIK3R3 (phosphoinositide-3-kinase regulatory subunit 3)
- TCF7L1 (transcription factor 7 like 1)
- PPARD (peroxisome proliferator activated receptor delta)
- MYC (MYC proto-oncogene, bHLH transcription factor)
- AKT1 (AKT serine/threonine kinase 1)
- RARA (retinoic acid receptor alpha)
- IL3 (interleukin 3)
- KIT (KIT proto-oncogene, receptor tyrosine kinase)
- AKT3 (AKT serine/threonine kinase 3)
- ITGAM (integrin subunit alpha M)
- BRAF (B-Raf proto-oncogene, serine/threonine kinase)
- PIK3R1 (phosphoinositide-3-kinase regulatory subunit 1)
- STAT5A (signal transducer and activator of transcription 5A)
- NFKB1 (nuclear factor kappa B subunit 1)
- RUNX1 (RUNX family transcription factor 1)
- CD14 (CD14 molecule)
- DUSP6 (dual specificity phosphatase 6)
- PIK3CA (phosphatidylinositol-4,5-bisphosphate 3-kinase catalytic subunit alpha)
- MAPK1 (mitogen-activated protein kinase 1)
- RPS6KB1 (ribosomal protein S6 kinase B1)
- ZBTB16 (zinc finger and BTB domain containing 16)
- FLT3 (fms related receptor tyrosine kinase 3)
- CCND1 (cyclin D1)
- CSF2 (colony stimulating factor 2)
- CEBPE (CCAAT enhancer binding protein epsilon)
- HRAS (HRas proto-oncogene, GTPase)
- ARAF (A-Raf proto-oncogene, serine/threonine kinase)
- CCNA1 (cyclin A1)
- RAF1 (Raf-1 proto-oncogene, serine/threonine kinase)
- GLI1 (GLI family zinc finger 1)
- KRAS (KRas proto-oncogene, GTPase)
- MTOR (mechanistic target of rapamycin kinase)

Gene list: Acute myeloid leukemia
Clonal expansion of myeloid blasts in bone marrow, blood, and other tissue. Myeloid leukemias develop from changes in cells that normally produce NEUTROPHILS; BASOPHILS; EOSINOPHILS; and MONOCYTES. (Experimental Factor Ontology, EFO_0000222)
Link: https://www.wikipathways.org/pathways/WP5293.html
